# vitamin B6 catabolic process

Organism: Saccharomyces cerevisiae S288C
Source: Gene Ontology annotations
Aspect: biological process
Evidence codes: IEA electronic annotation

The chemical reactions and pathways resulting in the breakdown of any of the vitamin B6 compounds; pyridoxal, pyridoxamine and pyridoxine and the active form, pyridoxal phosphate.

Genes annotated directly (1):
- YPR127W (pyridoxine 4-dehydrogenase): involved in, IEA

Identifier: GO:0042820
Synonyms: vitamin B6 breakdown; vitamin B6 catabolism; vitamin B6 degradation
Parent terms: is a water-soluble vitamin catabolic process; is a vitamin B6 metabolic process; is a pyridine-containing compound catabolic process
